interleukin-5 receptor binding
Rattus norvegicus, Gene Ontology annotations

Binding to an interleukin-5 receptor.

Identifier: GO:0005137
Parent terms: is a cytokine receptor binding; is a growth factor receptor binding
Aspect: molecular function
Evidence codes: IDA direct assay; IEA electronic annotation; IMP mutant phenotype; ISO sequence orthology; ISS sequence or structural similarity

Genes annotated directly (2):
- Sdcbp (syndecan binding protein): enables, ISO; ISS PMID:11498591
- Il5 (interleukin 5): enables, IDA PMID:10331007; IMP PMID:10867506; IEA
